Organism: Homo sapiens
Source: DisGeNET, all sources
Class: Disease or Syndrome

Score below 0.1, mostly text-mined (41):
- NT5E (5'-nucleotidase ecto)
- TNF (tumor necrosis factor)
- ADIPOQ (adiponectin, C1Q and collagen domain containing)
- ACE (angiotensin I converting enzyme)
- HCRT (hypocretin neuropeptide precursor)
- CXCL8 (C-X-C motif chemokine ligand 8)
- BGLAP (bone gamma-carboxyglutamate protein)
- C3 (complement C3)
- CHI3L1 (chitinase 3 like 1)
- CYBA (cytochrome b-245 alpha chain)
- F2R (coagulation factor II thrombin receptor)
- GABBR1 (gamma-aminobutyric acid type B receptor subunit 1)
- GABPA (GA binding protein transcription factor subunit alpha)
- HIF1A (hypoxia inducible factor 1 subunit alpha)
- HTR2A (5-hydroxytryptamine receptor 2A)
- IGF1 (insulin like growth factor 1)
- IL6 (interleukin 6)
- IRS1 (insulin receptor substrate 1)
- LEP (leptin)
- LEPR (leptin receptor)
- MAP6 (microtubule associated protein 6)
- MEOX2 (mesenchyme homeobox 2)
- NFE2L2 (NFE2 like bZIP transcription factor 2)
- TNFRSF11B (TNF receptor superfamily member 11b)
- PPARG (peroxisome proliferator activated receptor gamma)
- PTGS2 (prostaglandin-endoperoxide synthase 2)
- SCN5A (sodium voltage-gated channel alpha subunit 5)
- SLC6A4 (solute carrier family 6 member 4)
- TERC (telomerase RNA component)
- TNFSF11 (TNF superfamily member 11)
- XPR1 (xenotropic and polytropic retrovirus receptor 1)
- CAPN10 (calpain 10)
- PART1 (prostate androgen-regulated transcript 1)
- FGF21 (fibroblast growth factor 21)
- DUOX2 (dual oxidase 2)
- DUOX1 (dual oxidase 1)
- CPAP (centrosome assembly and centriole elongation protein)
- APOM (apolipoprotein M)
- APOA5 (apolipoprotein A5)
- MIR130A (microRNA 130a)
- PLF (Pulmonary function)

Disease: Obstructive sleep apnea hypopnea syndrome
UMLS: C4285910
